Gene list: optic choroid
Species: Danio rerio
Database: FishEnrichr library Phenotype GeneRIF
Set type: genes linked to the term through PubMed papers that mention both

Genes (10):
- yap1 (Yes1 associated transcriptional regulator)
- hps5 (HPS5 biogenesis of lysosomal organelles complex 2 subunit 2)
- shha (sonic hedgehog signaling molecule a)
- zic2a (zic family member 2 (odd-paired homolog, Drosophila), a)
- wwtr1 (WW domain containing transcription regulator 1)
- ihhb (Indian hedgehog signaling molecule b)
- sox11a (SRY-box transcription factor 11a)
- sox4a (SRY-box transcription factor 4a)
- bcl6aa (BCL6 transcription repressor aa)
- ihha (Indian hedgehog signaling molecule a)
